# Downstream signaling of activated FGFR1

Organism: Rattus norvegicus
Source: Reactome, Enrichment Map gene sets
Note: members projected from human orthologs

Genes (31):
- Nras (NRAS proto-oncogene, GTPase)
- Fgf5 (fibroblast growth factor 5)
- Frs2 (fibroblast growth factor receptor substrate 2)
- Fgf9 (fibroblast growth factor 9)
- Fgf22 (fibroblast growth factor 22)
- Fgf10 (fibroblast growth factor 10)
- Pik3ca (phosphatidylinositol-4,5-bisphosphate 3-kinase, catalytic subunit alpha)
- Fgf2 (fibroblast growth factor 2)
- Hras (HRas proto-oncogene, GTPase)
- Flrt3 (fibronectin leucine rich transmembrane protein 3)
- Flrt1 (fibronectin leucine rich transmembrane protein 1)
- Fgf23 (fibroblast growth factor 23)
- Grb2 (growth factor receptor bound protein 2)
- Fgf4 (fibroblast growth factor 4)
- Sos1 (SOS Ras/Rac guanine nucleotide exchange factor 1)
- Kl (Klotho)
- Gab1 (GRB2-associated binding protein 1)
- Fgf8 (fibroblast growth factor 8)
- Fgfr1 (Fibroblast growth factor receptor 1)
- Flrt2 (fibronectin leucine rich transmembrane protein 2)
- Fgf3 (fibroblast growth factor 3)
- Fgf1 (fibroblast growth factor 1)
- Fgf6 (fibroblast growth factor 6)
- Fgf20 (fibroblast growth factor 20)
- Kras (KRAS proto-oncogene, GTPase)
- Plcg1 (phospholipase C, gamma 1)
- Shc1 (SHC adaptor protein 1)
- Frs3 (fibroblast growth factor receptor substrate 3)
- Ptpn11 (protein tyrosine phosphatase, non-receptor type 11)
- Pik3r1 (phosphoinositide-3-kinase regulatory subunit 1)
- Fgf17 (fibroblast growth factor 17)

Identifier: R-RNO-5654687.1
